Organism: Mus musculus
Source: miEAA, miRTarBase mature

microRNAs (3):
mmu-miR-411-5p mmu-miR-743a-3p mmu-miR-743b-3p

microRNA set: Gm10318
